Organism: Mus musculus
Source: CellMarker 2.0
Tissue: Central nervous system
Condition: normal

Marker genes (1):
- Tmem212 (transmembrane protein 212): experiment (PMID 35051311)

Cell type: Ependymal cell, Central nervous system
Cell Ontology: CL:0000065
Papers: A spatial and cellular distribution of rabies virus infection in the mouse brain revealed by fMOST and single-cell RNA sequencing. Clinical and translational medicine 2022 (PMID 35051311)
